Organism: Homo sapiens
Source: Harmonizome dataset NURSA Protein Complexes
Set type: protein complex
Association: protein-protein complex associations by identification of protein in complex recovered using IP-MS
Measurement: protein complex by immuno-precipitation followed by mass spectrometry

Genes (31):
- HSPA2 (heat shock protein family A (Hsp70) member 2)
- HSP90AB1 (heat shock protein 90 alpha family class B member 1)
- RPA1 (replication protein A1)
- CDC23 (cell division cycle 23)
- EIF4A1 (eukaryotic translation initiation factor 4A1)
- EIF4A3 (eukaryotic translation initiation factor 4A3)
- PARP1 (poly(ADP-ribose) polymerase 1)
- EIF4A2 (eukaryotic translation initiation factor 4A2)
- PCBP2 (poly(rC) binding protein 2)
- TUBB2A (tubulin beta 2A class IIa)
- TUBA3E (tubulin alpha 3e)
- CDC42BPA (CDC42 binding protein kinase alpha)
- STAP2 (signal transducing adaptor family member 2)
- HSPA8 (heat shock protein family A (Hsp70) member 8)
- VCP (valosin containing protein)
- GTF3C1 (general transcription factor IIIC subunit 1)
- TUBB (tubulin beta class I)
- DDX39A (DExD-box helicase 39A)
- HSP90AA1 (heat shock protein 90 alpha family class A member 1)
- ELOB (elongin B)
- HSPA5 (heat shock protein family A (Hsp70) member 5)
- PCBP1 (poly(rC) binding protein 1)
- ACTR1A (actin related protein 1A)
- EEF1A1 (eukaryotic translation elongation factor 1 alpha 1)
- TUBB4B (tubulin beta 4B class IVb)
- SEPTIN9 (septin 9)
- HSPA1L (heat shock protein family A (Hsp70) member 1 like)
- TUBB7P (tubulin beta 7 pseudogene)
- TUBB6 (tubulin beta 6 class V)
- RPLP0 (ribosomal protein lateral stalk subunit P0)
- RPRD1A (regulation of nuclear pre-mRNA domain containing 1A)

Gene set: BL2099 (NMI)
